GO term: amine transmembrane transporter activity
Species: Escherichia coli K-12
Database: Gene Ontology annotations
Description: Enables the transfer of amines, including polyamines, from one side of a membrane to the other. Amines are organic compounds that are weakly basic in character and contain an amino (-NH2) or substituted amino group.
Identifier: GO:0005275
Synonyms: amine/polyamine transmembrane transporter activity; amino acid-polyamine transmembrane transporter activity
Parent terms: is a transmembrane transporter activity
Child terms with annotated genes: ethanolamine transmembrane transporter activity (1)
Aspect: molecular function
Evidence codes: IBA biological aspect of ancestor; IDA direct assay

Genes annotated directly (2):
- proV (glycine betaine ABC transporter ATP binding subunit ProV): enables, IDA PMID:23249124; IBA
- proW (glycine betaine ABC transporter membrane subunit ProW): enables, IDA PMID:23249124; IBA

Further genes annotated to more specific terms (1):
eutH
